chromosome (GO:0005694)
Caenorhabditis elegans, WormEnrichr library GO Cellular Component GeneRIF Predicted zscore

Set type: genes predicted for the term from their co-expression with genes already linked to it

Genes (200):
aap-1 ani-1 ani-2 apc-1 apc-17 apr-1 ari-1.4 aspm-1 athp-1 athp-2 B0511.12 bltp-2 brf-1 C08F8.3 C32D5.10 C49F5.6 C50B6.3 C50E3.5 C50F2.2 cbd-1 cdt-2 ced-9 cfim-2 chs-1 citk-2
cku-70 clk-2 cpb-3 crml-1 ctf-4 cye-1 cyk-4 D1044.6 dcap-2 deps-1 dna-2 dnsn-1 dog-1 dpy-28 drp-1 drsh-1 dscc-1 dsh-2 duo-1 duo-3 dut-1 ect-2 efl-1 ekl-6 emb-5
F23D12.2 F25G6.9 F26G1.1 F31F6.2 F46B6.5 gei-6 gex-3 gld-3 glp-1 gon-14 gon-4 gpa-16 gsox-1 hcp-1 hcp-2 hcp-4 hcp-6 him-1 him-17 hira-1 hrde-1 hsr-9 icp-1 imb-3 ints-2
ints-4 ints-7 isw-1 K12D12.5 kin-4 klp-19 knl-2 let-711 lex-1 lin-13 lin-35 lin-36 lin-54 mat-1 mbtr-1 mcm-10 mcm-2 mcm-3 mcm-7 mel-28 mes-4 met-2 mip-2 mre-11 msh-6
mut-7 nasp-2 nefr-1 nemp-1 nfi-1 nmy-2 nop-1 nos-1 nos-3 npp-10 npp-14 npp-15 npp-21 npp-3 npp-6 npp-7 npp-8 npp-9 orc-1 orc-4 pash-1 patr-1 pcaf-1 pig-1 plk-1
pold-1 pole-1 ppm-1.D pqn-59 prp-8 puf-8 R09A8.2 R119.1 R11D1.1 rcor-1 rif-1.1 rmh-1 rnr-1 rod-1 rrf-3 rsa-2 sas-1 scc-1 scc-2 sel-5 sep-1 set-21 sftb-1 sgo-1 sin-3
smc-3 smc-4 smc-6 smgl-2 snpc-4 spd-2 spd-5 spr-5 spt-16 sqv-5 srgp-1 sumv-1 sur-2 swsn-7 T05F1.2 T07C4.3 T07F8.4 T16G12.6 T24D1.2 tbc-2 tbck-1 tftc-3 tim-1 tlk-1 tmem-131
top-2 trcs-2 ubq-1 ubr-5 ulp-1 ulp-2 unc-71 usip-1 usp-48 usp28 W04A8.6 wago-1 wdr-5.3 wee-1.3 xpf-1 xpo-1 Y24F12A.1 Y43E12A.3 Y48G1C.8 Y53F4B.9 Y77E11A.7 ythc-2 zen-4 zyg-12 zyg-9
